# Contrast - Induced Nephropathy

Organism: Homo sapiens
Source: Harmonizome dataset DisGeNET Gene-Disease Associations
Set type: disease
Association: gene-disease associations curated from genetic association studies
Measurement: genetic association by data aggregation from genome-wide association and other genetic association studies

Genes (19):
- ACE (angiotensin I converting enzyme)
- ADIPOQ (adiponectin, C1Q and collagen domain containing)
- ALB (albumin)
- CRP (C-reactive protein)
- CST3 (cystatin C)
- FGF21 (fibroblast growth factor 21)
- FGF23 (fibroblast growth factor 23)
- GABPA (GA binding protein transcription factor subunit alpha)
- GDF15 (growth differentiation factor 15)
- IL10 (interleukin 10)
- LCN2 (lipocalin 2)
- NFE2L2 (NFE2 like bZIP transcription factor 2)
- NLRP1 (NLR family pyrin domain containing 1)
- PDE5A (phosphodiesterase 5A)
- REN (renin)
- SERPINC1 (serpin family C member 1)
- SLC22A2 (solute carrier family 22 member 2)
- TNF (tumor necrosis factor)
- XK (X-linked Kx blood group antigen, Kell and VPS13A binding protein)

Link: https://www.disgenet.org/browser/0/1/0/C4055183
